negative regulation of glycolytic process
Canis lupus familiaris, Gene Ontology annotations

Any process that stops, prevents, or reduces the frequency, rate or extent of glycolysis.

Identifier: GO:0045820
Synonyms: down regulation of glycolysis; down-regulation of glycolysis; downregulation of glycolysis
Parent terms: is a regulation of glycolytic process; is a negative regulation of purine nucleotide catabolic process; is a negative regulation of carbohydrate metabolic process; is a negative regulation of ATP metabolic process
Regulates: negatively regulates glycolytic process
Child terms with annotated genes: negative regulation of glycolytic process through fructose-6-phosphate (3)
Aspect: biological process
Evidence codes: IEA electronic annotation

Genes annotated directly: involved in, IEA (11):
- ACTN3 (actinin alpha 3)
- CBFA2T3 (CBFA2/RUNX1 partner transcriptional co-repressor 3)
- FLCN (folliculin)
- HDAC4 (histone deacetylase 4)
- NCOR1 (nuclear receptor corepressor 1)
- NUPR1 (nuclear protein 1, transcriptional regulator)
- PFKFB1 (6-phosphofructo-2-kinase/fructose-2,6-biphosphatase 1)
- PRKACA (protein kinase cAMP-activated catalytic subunit alpha)
- SIRT6 (sirtuin 6)
- TIGAR (TP53 induced glycolysis regulatory phosphatase)
- TRIM63 (tripartite motif containing 63)

Further genes annotated to more specific terms (1):
PPP2CA
